# TORC2 complex binding

Organism: Gallus gallus
Source: Gene Ontology annotations
Aspect: molecular function
Evidence codes: IEA electronic annotation

Binding to a TORC2 complex.

Genes annotated directly (2):
- NCKAP1L (NCK associated protein 1 like): enables, IEA
- RPL23A (ribosomal protein L23a): enables, IEA

Identifier: GO:1904841
Synonyms: rapamycin and nutrient-insensitive TOR complex binding; TOR complex 2 binding; TORC 2 complex binding; TORC2 binding
Parent terms: is a protein-containing complex binding
